Organism: Rattus norvegicus
Source: miEAA, miRWalk GO mature

microRNAs (2):
rno-miR-128-3p, rno-miR-146a-5p

microRNA set: GO0048791 calcium ion dependent exocytosis of neurotransmitter
